Organism: Bos taurus
Source: Gene Ontology annotations
Aspect: biological process
Evidence codes: IBA biological aspect of ancestor

Genes annotated directly (1):
- RFLNB (refilin B): involved in, IBA

GO term: negative regulation of chondrocyte development
Any process that decreases the rate, frequency, or extent of the process whose specific outcome is the progression of a chondrocyte over time, from its commitment to its mature state. Chondrocyte development does not include the steps involved in committing a chondroblast to a chondrocyte fate.
Identifier: GO:0061182
Parent terms: is a negative regulation of cell development; is a negative regulation of chondrocyte differentiation; is a regulation of chondrocyte development
Regulates: negatively regulates chondrocyte development
